NOTCH4 (notch receptor 4)
Homo sapiens, RegNetwork

Targets (34):
- ADAM17 (ADAM metallopeptidase domain 17)
- APH1A (aph-1A gamma-secretase subunit)
- DLL1 (delta like canonical Notch ligand 1)
- DLL3 (delta like canonical Notch ligand 3)
- DLL4 (delta like canonical Notch ligand 4)
- DTX1 (deltex E3 ubiquitin ligase 1)
- DTX2 (deltex E3 ubiquitin ligase 2)
- DTX3 (deltex E3 ubiquitin ligase 3)
- DTX3L (deltex E3 ubiquitin ligase 3L)
- DTX4 (deltex E3 ubiquitin ligase 4)
- DVL1 (dishevelled segment polarity protein 1)
- DVL2 (dishevelled segment polarity protein 2)
- DVL3 (dishevelled segment polarity protein 3)
- FBXW7 (F-box and WD repeat domain containing 7)
- JAG1 (jagged canonical Notch ligand 1)
- JAG2 (jagged canonical Notch ligand 2)
- LFNG (LFNG O-fucosylpeptide 3-beta-N-acetylglucosaminyltransferase)
- MAML1 (mastermind like transcriptional coactivator 1)
- MAML2 (mastermind like transcriptional coactivator 2)
- MAML3 (mastermind like transcriptional coactivator 3)
- MFNG (MFNG O-fucosylpeptide 3-beta-N-acetylglucosaminyltransferase)
- NCSTN (nicastrin)
- NOTCH4 (notch receptor 4)
- NUMB (NUMB endocytic adaptor protein)
- NUMBL (NUMB like endocytic adaptor protein)
- PSEN1 (presenilin 1)
- PSEN2 (presenilin 2)
- PSENEN (presenilin enhancer, gamma-secretase subunit)
- RBPJ (recombination signal binding protein for immunoglobulin kappa J region)
- RBPJL (recombination signal binding protein for immunoglobulin kappa J region like)
- RFNG (RFNG O-fucosylpeptide 3-beta-N-acetylglucosaminyltransferase)
- SMAD2 (SMAD family member 2)
- SMAD3 (SMAD family member 3)
- SMAD4 (SMAD family member 4)
